regulation of establishment or maintenance of cell polarity
Danio rerio, Gene Ontology annotations

Any process that modulates the frequency, rate or extent of the specification, formation or maintenance of anisotropic intracellular organization or cell growth patterns.

Identifier: GO:0032878
Parent terms: is a regulation of cellular process
Regulates: regulates establishment or maintenance of cell polarity
Child terms with annotated genes: regulation of establishment of cell polarity (6)
Aspect: biological process
Evidence codes: IBA biological aspect of ancestor

Genes annotated directly (2):
- llgl1 (LLGL scribble cell polarity complex component 1): involved in, IBA
- llgl2 (LLGL scribble cell polarity complex component 2): involved in, IBA

Further genes annotated to more specific terms (6):
- dock8 (dedicator of cytokinesis 8)
- krit1 (KRIT1 ankyrin repeat containing)
- rack1 (receptor for activated C kinase 1)
- ripor2 (RHO family interacting cell polarization regulator 2)
- shtn1 (shootin 1)
- si:ch73-212j7.3 (si:ch73-212j7.3)
